norepinephrine binding
Sus scrofa, Gene Ontology annotations

Binding to norepinephrine, (3,4-dihydroxyphenyl-2-aminoethanol), a hormone secreted by the adrenal medulla and a neurotransmitter in the sympathetic peripheral nervous system and in some tracts of the CNS. It is also the biosynthetic precursor of epinephrine.

Identifier: GO:0051380
Synonyms: noradrenaline binding
Parent terms: is a cation binding; is a catecholamine binding
Aspect: molecular function
Evidence codes: IBA biological aspect of ancestor; IEA electronic annotation; ISS sequence or structural similarity

Genes annotated directly (4):
- ADRA2A (adrenoceptor alpha 2A): enables, IEA
- ADRB2 (adrenoceptor beta 2): enables, IBA; IEA; ISS
- ADRB3 (adrenoceptor beta 3): contributes to, IEA; ISS
- DRD4 (dopamine receptor D4): enables, IEA
